decreased white fat cell lipid droplet size
Mus musculus, Mouse Genome Informatics, Mammalian Phenotype annotations of single-gene genotypes

reduction in the size of the single large lipid droplet or vacuole of white fat cells

Identifier: MP:0009122
Synonyms: decreased white adipocyte lipid droplet size; decreased white lipocyte lipid droplet size; reduced white adipocyte lipid droplet size; reduced white fat cell lipid droplet size; reduced white lipocyte lipid droplet size
Parent terms: is a abnormal white fat cell lipid droplet size

Genes whose perturbation gives this phenotype (8):
- Cav1 (caveolin 1, caveolae protein): Cav1<tm1Mls>/Cav1<tm1Mls> PMID:11739396
- Epg5 (ectopic P-granules 5 autophagy tethering factor): Epg5<tm1Ygz>/Epg5<tm1Ygz> PMID:23479740
- Reep1 (receptor accessory protein 1): Reep1<Gt(OST398247)Tigm>/Reep1<Gt(OST398247)Tigm> PMID:27638887
- Zbtb22 (zinc finger and BTB domain containing 22): Zbtb22<em1Yga>/Zbtb22<em1Yga> PMID:37154299
- Lnpep (leucyl/cystinyl aminopeptidase): Lnpep<tm1Ske>/Lnpep<tm1Ske> PMID:25534853
- Pck1 (phosphoenolpyruvate carboxykinase 1, cytosolic): Pck1<tm1.1Lre>/Pck1<tm1.1Lre> PMID:11792850
- Lpin1 (lipin 1): Lpin1<fld>/Lpin1<fld> PMID:11138012; Lpin1<fld-2J>/Lpin1<fld-2J> PMID:11138012
- Lclat1 (lysocardiolipin acyltransferase 1): Lclat1<tm1Yugs>/Lclat1<tm1Yugs> PMID:20674860
